# Stromal cell, Intestine, Colorectal Cancer

Organism: Homo sapiens
Source: CellMarker 2.0
Tissue: Intestine
Condition: Colorectal Cancer

Marker genes (3):
- FAP (fibroblast activation protein alpha): experiment (PMID 34197832)
- SMN1 (survival of motor neuron 1, telomeric): reported as SMA; experiment (PMID 34197832)
- Vimentin: experiment (PMID 34197832)

Cell Ontology: CL:0000499
Papers: Immunogenomics of Colorectal Cancer Response to Checkpoint Blockade: Analysis of the KEYNOTE 177 Trial and Validation Cohorts. Gastroenterology 2021 (PMID 34197832)
